# transcription coactivator activity

Organism: Candidozyma auris
Source: Gene Ontology annotations
Aspect: molecular function
Evidence codes: IEA electronic annotation

A transcription coregulator activity that activates or increases the transcription of specific gene sets via binding to a DNA-binding transcription factor at a specific genomic locus, either on its own or as part of a complex. Coactivators often act by altering chromatin structure and modifications. For example, one class of transcription coactivators modifies chromatin structure through covalent modification of histones. A second class remodels the conformation of chromatin in an ATP-dependent fashion. A third class modulates interactions of DNA-bound DNA-binding transcription factors with other transcription coregulators. A fourth class of coactivator activity is the bridging of a DNA-binding transcription factor to the general (basal) transcription machinery. The Mediator complex, which bridges sequence-specific DNA binding transcription factors and RNA polymerase, is also a transcription coactivator.

Genes annotated directly: enables, IEA (6):
B9J08_001191 B9J08_002837 B9J08_003717 B9J08_003721 B9J08_004752 CJI97_002892

Identifier: GO:0003713
Synonyms: transcription co-activator activity
Parent terms: is a transcription coregulator activity
